positive regulation of endothelial cell migration
Homo sapiens, Gene Ontology annotations

Any process that increases the rate, frequency, or extent of the orderly movement of an endothelial cell into the extracellular matrix to form an endothelium.

Identifier: GO:0010595
Parent terms: is a regulation of endothelial cell migration; is a positive regulation of cell migration
Regulates: positively regulates endothelial cell migration
Child terms with annotated genes: positive regulation of blood vessel endothelial cell migration (80); positive regulation of endothelial cell chemotaxis (15)
Aspect: biological process
Evidence codes: IBA biological aspect of ancestor; IDA direct assay; IEA electronic annotation; IGI genetic interaction; IMP mutant phenotype; ISS sequence or structural similarity; TAS traceable author statement

Genes annotated directly (63):
- BCAR1 (BCAR1 scaffold protein, Cas family member): involved in, IDA PMID:21245381
- PROX1 (prospero homeobox 1): acts upstream of, IDA PMID:19210544
- AKT1 (AKT serine/threonine kinase 1): involved in, IMP (occurs in umbilical vein) PMID:18558630
- BCAS3 (BCAS3 microtubule associated cell migration factor): involved in, ISS
- GPI (glucose-6-phosphate isomerase): involved in, IDA PMID:1649192
- FOXP1 (forkhead box P1): involved in, IMP PMID:24023716
- PRKD1 (protein kinase D1): involved in, IMP PMID:18332134
- PRKD2 (protein kinase D2): involved in, IMP PMID:19001381
- CALR (calreticulin): involved in, IMP PMID:22377355
- RRAS (RAS related): involved in, IMP PMID:22825554
- VEGFA (vascular endothelial growth factor A): involved in, IDA PMID:10022831; IDA PMID:19033661; IDA (occurs in microvascular endothelial cell; occurs in retina; part of positive regulation of epithelial tube formation) PMID:31915155
- GFUS (GDP-L-fucose synthase): involved in, IMP PMID:18205178
- AAMP (angio associated migratory cell protein): involved in, ISS
- LCN2 (lipocalin 2): involved in, IEA
- NRP2 (neuropilin 2): involved in, TAS PMID:21245381; IEA
- RHOB (ras homolog family member B): involved in, IMP PMID:21347332
- SPARC (secreted protein acidic and cysteine rich): involved in, IDA PMID:12867428
- TEK (TEK receptor tyrosine kinase): involved in, IMP PMID:12816861; IDA PMID:15284220; IMP PMID:18425120; IBA
- ITGB3 (integrin subunit beta 3): involved in, IMP PMID:10022831
- ZC3H12A (zinc finger CCCH-type containing 12A): involved in, IDA PMID:18364357
- MIR21 (microRNA 21): involved in, IDA (occurs in pulmonary valve) PMID:23578931
- FUT1 (fucosyltransferase 1 (H blood group)): involved in, IMP PMID:18205178
- EDN1 (endothelin 1): involved in, TAS PMID:8999856
- TMEM201 (transmembrane protein 201): involved in, IMP PMID:35311970
- RIN2 (Ras and Rab interactor 2): involved in, IMP PMID:22825554
- WNT5A (Wnt family member 5A): involved in, IMP PMID:17035633; IMP PMID:17986384
- GRN (granulin precursor): involved in, ISS; IEA
- ANGPT1 (angiopoietin 1): involved in, IDA PMID:12958144
- FGF1 (fibroblast growth factor 1): involved in, IMP PMID:23469107
- PDCD6 (programmed cell death 6): involved in, IDA PMID:21893193
- FOXC2 (forkhead box C2): involved in, ISS; IEA
- SMOC2 (SPARC related modular calcium binding 2): involved in, IDA PMID:16774925
- EMC10 (ER membrane protein complex subunit 10): involved in, ISS
- PLPP3 (phospholipid phosphatase 3): involved in, IMP PMID:20123964
- PRKCA (protein kinase C alpha): involved in, IMP PMID:11909826
- CRIPTO (cripto, EGF-CFC family member): involved in, IDA PMID:17720976
- RAC1 (Rac family small GTPase 1): involved in, IMP (occurs in umbilical vein) PMID:18558630
- PIK3CB (phosphatidylinositol-4,5-bisphosphate 3-kinase catalytic subunit beta): involved in, IGI with PIK3CD (occurs in umbilical vein) PMID:18558630; IEA
- ZNF580 (zinc finger protein 580): involved in, IDA PMID:20382120
- MIR199A1 (microRNA 199a-1): involved in, IMP PMID:23142051
- ATOH8 (atonal bHLH transcription factor 8): involved in, IMP PMID:24463812
- MIR1908 (microRNA 1908): involved in, IDA PMID:23142051
- AGT (angiotensinogen): involved in, IDA PMID:15652490
- FGF2 (fibroblast growth factor 2): involved in, IDA (occurs in microvascular endothelial cell; occurs in retina; part of positive regulation of epithelial tube formation) PMID:31915155
- SASH1 (SAM and SH3 domain containing 1): acts upstream of or within, IDA PMID:23776175
- ANGPT4 (angiopoietin 4): involved in, IDA PMID:12958144
- SCARB1 (scavenger receptor class B member 1): involved in, TAS PMID:17574123
- ITGB1BP1 (integrin subunit beta 1 binding protein 1): involved in, IDA PMID:20616313
- PIK3CD (phosphatidylinositol-4,5-bisphosphate 3-kinase catalytic subunit delta): involved in, IGI with EGF, FGF2 (occurs in microvascular endothelial cell; occurs in retina; part of positive regulation of epithelial tube formation) PMID:31915155; IEA
- ETS1 (ETS proto-oncogene 1, transcription factor): involved in, IMP PMID:15592518
- BSG (basigin (Ok blood group)): involved in, IDA PMID:19837976
- THBS1 (thrombospondin 1): involved in, IDA PMID:18555217
- PIK3CG (phosphatidylinositol-4,5-bisphosphate 3-kinase catalytic subunit gamma): involved in, IMP (occurs in umbilical vein) PMID:18558630; IEA
- NRP1 (neuropilin 1): involved in, TAS PMID:21245381; IMP PMID:24863063; IBA; IEA
- GPLD1 (glycosylphosphatidylinositol specific phospholipase D1): involved in, IMP PMID:17720976
- PTK2B (protein tyrosine kinase 2 beta): involved in, IDA PMID:21245381; IEA
- FLT4 (fms related receptor tyrosine kinase 4): involved in, IMP PMID:11532940; IEA
- ANXA3 (annexin A3): involved in, IDA PMID:16236264
- ABL1 (ABL proto-oncogene 1, non-receptor tyrosine kinase): involved in, IMP PMID:24863063; IBA
- KDR (kinase insert domain receptor): involved in, IMP PMID:10022831; IEA
- MIR29A (microRNA 29a): involved in, IDA PMID:23426367
- EGF (epidermal growth factor): involved in, IDA (occurs in microvascular endothelial cell; occurs in retina; part of positive regulation of epithelial tube formation) PMID:31915155
- GATA3 (GATA binding protein 3): involved in, IMP PMID:19674970

Further genes annotated to more specific terms (70):
ADAM17, AKT2, AKT3, AMOT, ANXA1, ATP5F1A, ATP5F1B, CD40, CIB1, FGF16, FGF18, FGFBP1, FGFR1, GAB1, GATA2, GREM1, HDAC7, HDAC9, HIF1A, HMGB1, HMOX1, HSPB1, JCAD, LGMN, MAP2K3,
MET, MIR101-1, MIR10A, MIR10B, MIR126, MIR132, MIR135B, MIR143, MIR146A, MIR150, MIR200A, MIR210, MIR221, MIR23A, MIR27A, MIR27B, MIR296, MIR30A, MIR31, MIR342, MIR487B, MIR499A, MIR939, MIRLET7F1, NFE2L2,
NOS3, NUS1, P2RX4, PDGFB, PDPK1, PIK3C2A, PLCG1, PLG, PLK2, PTGS2, RHOJ, SEMA5A, SIRT1, SP1, SRPX2, STAT5A, TGFB1, TGFBR3, TMSB4X, VEGFC
